Gene list: MP:0008439 abnormal cortical plate morphology
Species: Mus musculus
Database: Enrichr library MGI Mammalian Phenotype 2017
Set type: genes associated with a phenotype

Genes (12):
- Arx (aristaless related homeobox)
- Fbxo45 (F-box protein 45)
- Il6st (interleukin 6 signal transducer)
- Kat6b (K(lysine) acetyltransferase 6B)
- Lamc1 (laminin, gamma 1)
- Lep (leptin)
- Lhx2 (LIM homeobox protein 2)
- Lmnb2 (lamin B2)
- Pax6 (paired box 6)
- TP53BP2
- Tubb2b (tubulin, beta 2B class IIB)
- Usp22 (ubiquitin specific peptidase 22)
